gei-17 (E3 SUMO-protein ligase gei-17)
Caenorhabditis elegans, TFLink, small- and large-scale evidence

Targets (29):
cap-2, cct-8, cnk-1, ddp-1, drr-2, eif-3.C, gmps-1, hlh-11, hsr-9, ifet-1, ins-39, kel-3, lin-54, mog-4, nhl-2, nspc-17, pck-2, rpl-12, rpl-15, rpl-35, rpl-7A, rps-19, rps-3A, set-16, set-21,
tag-340, tasp-1, ttc-7, wwp-1
